Disease: hereditary spastic paraplegia 75
Species: Xenopus tropicalis
Database: Alliance of Genome Resources disease annotations
Description: A hereditary spastic paraplegia that has material basis in mutation in the MAG gene on chromosome 19q13.
Identifier: DOID:0110820
Synonyms: autosomal recessive spastic paraplegia 75; autosomal recessive spastic paraplegia type 75; SPG75
Parent terms: is a autosomal recessive disease; is a cognitive disorder; is a hereditary spastic paraplegia
Evidence codes: IEA electronic annotation

Associated genes (1):
- mag (myelin associated glycoprotein): implicated via orthology, IEA based on MAG (Hsa)
